# NCK1-DT

Organism: Homo sapiens
Source: Enrichr library lncHUB lncRNA Co-Expression
Set type: genes whose expression correlates most with the named gene across public RNA-seq samples
Resource: https://amp.pharm.mssm.edu/lnchub/

Genes (100):
COA6, POLR2H, COMMD2, PDCD10, KPNA4, TRMT10C, MRPS22, SMC4, TMEM41A, IAH1, NUF2, CKS1B, C1orf174, PCLAF, KCMF1, DUSP11, RSRC1, UBE2T, MIX23, MEMO1, TPRKB, ACTL6A, BIRC5, MAP3K13, ATP1B3,
RNF7, RPN1, HMCES, MLF1, TBCCD1, RMI2, DNAJB11, PNO1, MBD4, DBR1, NCBP2AS2, GTPBP8, ZNF639, ACAD9, ARL6IP6, C1D, NDUFB4, RYK, SNRPG, ISY1, DPY30, ADAM17, CHAC2, GTF2E1, PPIH,
POLE3, GMPS, MSL2, GPR87, ALG3, BRIX1, IQCB1, UMPS, MRPL47, ALG1L1P, NAA50, IFT25, CMSS1, CRIPT, MRPL3, NCK1, TOPBP1, TSEN15, METTL5, TIMMDC1, RPA3, RUVBL1, LSM6, WDR53, TK1,
STMP1, LIN9, ASTE1, TFG, MCM2, SEC22A, CDK1, GLRX3, THOC3, MED30, MRPL11, PARL, PIGX, GPN1, LSM2, PHF5A, TRIM59, NDUFB5, SF3B6, RPL39L, SLA2, CDC45, RPL35A, MYNN, RFC4
